Organism: Homo sapiens
Source: Human Phenotype Ontology gene annotations

Genes with this phenotype in their diseases (1):
- COL10A1 (collagen type X alpha 1 chain): Metaphyseal chondrodysplasia, Schmid type (ORPHA:174, frequent)

Further genes annotated to more specific terms (1):
PHEX

Phenotype: Abnormal hand metaphysis morphology
Identifier: HP:0005923
Synonyms: Abnormalities of the metaphyses of the hand; Abnormality of the wide portion of the hand bone
Parent terms: is a Abnormal hand morphology; is a Abnormal upper limb metaphysis morphology
Child terms with annotated genes: Cupped metaphyses of hand bones (1)
